GO term: 15-hydroxyprostaglandin dehydrogenase (NAD+) activity
Species: Xenopus laevis
Database: Gene Ontology annotations
Description: Catalysis of the reaction: (5Z,13E)-(15S)-11-alpha,15-dihydroxy-9-oxoprost-13-enoate + NAD+ = (5Z,13E)-11-alpha-hydroxy-9,15-dioxoprost-13-enoate + NADH + H+.
Identifier: GO:0016404
Parent terms: is a oxidoreductase activity, acting on the CH-OH group of donors, NAD or NADP as acceptor
Aspect: molecular function
Evidence codes: IEA electronic annotation

Genes annotated directly (2):
- hpgd.S (15-hydroxyprostaglandin dehydrogenase S homeolog): enables, IEA
- hpgd.L (15-hydroxyprostaglandin dehydrogenase L homeolog): enables, IEA
